Organism: Homo sapiens
Source: Human Phenotype Ontology gene annotations

Genes with this phenotype in their diseases (1):
- MANBA (mannosidase beta): beta-mannosidosis (OMIM:248510)

Phenotype: Increased urinary disaccharide excretion
Increased concentration of disaccharide in the urine.
Identifier: HP:0012066
Parent terms: is a Oligosacchariduria
